Organism: Homo sapiens
Source: Alliance of Genome Resources disease annotations
Evidence codes: IAGP association of genotype and phenotype; IEA electronic annotation

Associated genes (3):
- DHH (desert hedgehog signaling molecule): implicated via orthology, IEA based on Dhh (Mmu) | implicated, IAGP PMID:11017805
- DHX37 (DEAH-box helicase 37): implicated, IAGP
- SRY (sex determining region Y): implicated, IAGP PMID:2247151; IAGP PMID:8257986

Further genes annotated to more specific terms (13):
ALPI, CYP11A1, AKR1C2, AKR1C4, NR0B1, CBX2, ZFPM2, NR5A1, SOX9, ALPP, ALPG, ALPL, MAP3K1

Disease: 46,XY complete gonadal dysgenesis
A gonadal dysgenesis that is characterized by a normal 46,XY karyotype along with a progressive loss of germ cells on the developing gonads of an embryo.
Identifier: DOID:14448
Synonyms: 46,XY DSD/46,XY CGD; 46 XY gonadal dysgenesis; 46, XY Gonadal Sex Reversal; 46,XY sex reversal; Pure Gonadal Dysgenesis 46,XY; Swyer Syndrome
Parent terms: is a gonadal dysgenesis; is a 46, XY Disorders of Sex Development
Child terms with annotated genes: congenital adrenal insufficiency (1); 46,XY gonadal dysgenesis with minifascicular neuropathy (1); 46,XY sex reversal 6 (1); 46,XY sex reversal 9 (1); 46,XY sex reversal 3 (1); 46,XY sex reversal 8 (2); 46,XY sex reversal 7 (1); 46,XY sex reversal 10 (1); 46,XY sex reversal 5 (1); 46,XY sex reversal 2 (1); 46,XY sex reversal 1 (1); gonadoblastoma (4)
